GABA transporter GAT-1 (SLC6A1)
Therapeutic Target Database, successful target

Gene: SLC6A1
Synonyms: Solute carrier family 6 member 1; Sodium- and chloride-dependent GABA transporter 1; GAT1; GAT-1; GABT1; GABATR; GABA transporter 1
Class: Neurotransmitter:sodium symporter
Function: Terminates the action of GABA by its high affinity sodium-dependent reuptake into presynaptic terminals.

Drugs by highest clinical status
Approved: Metadoxine (modulator); Tiagabine (inhibitor)
Phase 2: GSK683699 (inhibitor)
Phase 1: CI-966 (modulator)
Investigative: (S)-Piperidine-3-carboxylic acid (inhibitor); SKF89976A (inhibitor); LU32-176B (inhibitor); (R)-nipecotic acid (inhibitor); 4-Hydroxy-piperidine-3-carboxylic acid (inhibitor); (R/S) EF-1500 (inhibitor); (R)-EF-1520 (inhibitor); (S)-EF-1520 (inhibitor); 2,4-Diamino-butyric acid(GABA) (inhibitor); NIPECOTIC ACID (inhibitor)
